Organism: Canis lupus familiaris
Source: Gene Ontology annotations
Aspect: molecular function
Evidence codes: IBA biological aspect of ancestor; IEA electronic annotation

Genes annotated directly (2):
- TEX261 (testis expressed 261): enables, IEA; IBA
- SURF4 (surfeit 4): enables, IEA

GO term: COPII receptor activity
Binding specifically to a substance (cargo) to deliver it to a COPII transport vesicle. Cargo receptors span a membrane (either the plasma membrane or a vesicle membrane), binding simultaneously to cargo molecules and coat adaptors, to efficiently recruit soluble proteins to nascent vesicles.
Identifier: GO:0097020
Parent terms: is a cargo receptor activity
